Organism: Caenorhabditis elegans
Source: Gene Ontology annotations
Aspect: biological process
Evidence codes: IBA biological aspect of ancestor; IGI genetic interaction; IMP mutant phenotype

Genes annotated directly (9):
- ark-1 (Ack-related non-receptor tyrosine kinase): involved in, IGI with let-23 PMID:10949028; IGI with lin-3 PMID:10949028; IGI with sem-5 PMID:10949028
- dpy-22 (Mediator of RNA polymerase II transcription subunit 12): involved in, IGI with let-23 PMID:12441291; IGI with let-60 PMID:12441291
- ipp-5 (inositol-polyphosphate 5-phosphatase;putative type I inositol 1,4,5-trisphosphate 5-phosphatase): involved in, IGI with let-23 PMID:12006659
- lst-2 (Lateral signaling target protein 2): involved in, IBA
- pat-2 (Integrin alpha pat-2): involved in, IMP PMID:28135265
- pat-3 (Integrin beta pat-3): involved in, IMP PMID:28135265
- sft-4 (Surfeit locus protein 4 homolog): involved in, IGI with let-60 PMID:24785082
- sli-1 (E3 ubiquitin-protein ligase CBL): involved in, IBA
- tln-1 (FERM domain-containing protein;I/LWEQ domain-containing protein;Talin central domain-containing protein): involved in, IMP PMID:28135265

GO term: negative regulation of epidermal growth factor receptor signaling pathway
Any process that stops, prevents, or reduces the frequency, rate or extent of epidermal growth factor receptor signaling pathway activity.
Identifier: GO:0042059
Synonyms: down regulation of epidermal growth factor receptor signaling pathway; down-regulation of epidermal growth factor receptor signaling pathway; downregulation of epidermal growth factor receptor signaling pathway; negative regulation of EGF receptor signaling pathway; negative regulation of EGF receptor signalling pathway; negative regulation of EGFR signaling pathway
Parent terms: is a regulation of epidermal growth factor receptor signaling pathway; is a negative regulation of ERBB signaling pathway
Regulates: negatively regulates epidermal growth factor receptor signaling pathway
